Gene set: her6
Species: Danio rerio
Database: FishEnrichr library GO Biological Process 2018
Set type: genes annotated to a Gene Ontology biological process

Genes (38):
- irx7 (iroquois homeobox 7)
- id2a (inhibitor of DNA binding 2a)
- wnt10b (wingless-type MMTV integration site family, member 10b)
- her15
- wnt5b (wingless-type MMTV integration site family, member 5b)
- her8
- hes4 (hes family bHLH transcription factor 4)
- met (MET proto-oncogene, receptor tyrosine kinase)
- erbb4a (erb-b2 receptor tyrosine kinase 4a)
- nav1b (neuron navigator 1b)
- tfap2a (transcription factor AP-2 alpha)
- btbd6a (BTB domain containing 6a)
- her12 (hairy-related 12)
- her8a (hairy-related 8a)
- sox11b (SRY-box transcription factor 11b)
- her11 (hairy-related 11)
- mib1 (MIB E3 ubiquitin protein ligase 1)
- prickle1a (prickle homolog 1a)
- vangl2 (VANGL planar cell polarity protein 2)
- wnt5a (wingless-type MMTV integration site family, member 5a)
- her7 (hairy and enhancer of split related-7)
- hes3 (hes family bHLH transcription factor 3)
- runx1 (RUNX family transcription factor 1)
- zic5 (Zic family zinc finger 5)
- elavl3 (ELAV like RNA binding protein 3)
- her13 (hairy-related 13)
- sox11a (SRY-box transcription factor 11a)
- heyl (hes related family bHLH transcription factor with YRPW motif like)
- her2 (hairy-related 2)
- her4.1 (hairy-related 4, tandem duplicate 1)
- runx3 (RUNX family transcription factor 3)
- her1 (hairy-related 1)
- wnt10a (wingless-type MMTV integration site family, member 10a)
- prickle1b (prickle homolog 1b)
- pals1a (protein associated with LIN7 1, MAGUK p55 family member a)
- id2b (inhibitor of DNA binding 2b)
- epas1b (endothelial PAS domain protein 1b)
- her5 (hairy-related 5)
